GO term: leukemia inhibitory factor receptor activity
Species: Homo sapiens
Database: Gene Ontology annotations
Description: Combining with leukemia inhibitory factor (LIF) and transmitting the signal from one side of the membrane to the other to initiate a change in cell activity.
Identifier: GO:0004923
Synonyms: LIF receptor activity
Parent terms: is a ciliary neurotrophic factor receptor activity
Aspect: molecular function
Evidence codes: IDA direct assay; TAS traceable author statement

Genes annotated directly (2):
- IL6ST (interleukin 6 cytokine family signal transducer): contributes to, IDA PMID:12643274; IDA PMID:8999038
- LIFR (LIF receptor subunit alpha): contributes to, IDA PMID:12643274; IDA PMID:8999038 | enables, TAS PMID:1915266; IDA (directly positively regulates coreceptor activity) PMID:36930708; IDA PMID:7957045
